Organism: Homo sapiens
Source: miEAA, MNDR precursor

microRNAs (132):
hsa-let-7a-1 hsa-let-7a-2 hsa-let-7a-3 hsa-let-7f-1 hsa-let-7f-2 hsa-mir-1-1 hsa-mir-1-2 hsa-mir-101-1 hsa-mir-101-2 hsa-mir-103a-1 hsa-mir-103a-2 hsa-mir-103b-1 hsa-mir-103b-2 hsa-mir-105-1 hsa-mir-105-2 hsa-mir-1233-1 hsa-mir-1233-2 hsa-mir-124-1 hsa-mir-124-2 hsa-mir-124-3 hsa-mir-125b-1 hsa-mir-125b-2 hsa-mir-128-1 hsa-mir-128-2 hsa-mir-1285-1
hsa-mir-1285-2 hsa-mir-129-1 hsa-mir-129-2 hsa-mir-1302-1 hsa-mir-1302-2 hsa-mir-1302-3 hsa-mir-1302-4 hsa-mir-1302-5 hsa-mir-1302-6 hsa-mir-1302-7 hsa-mir-1302-8 hsa-mir-133a-1 hsa-mir-133a-2 hsa-mir-135a-1 hsa-mir-135a-2 hsa-mir-138-1 hsa-mir-138-2 hsa-mir-153-1 hsa-mir-153-2 hsa-mir-16-1 hsa-mir-16-2 hsa-mir-181a-1 hsa-mir-181a-2 hsa-mir-181b-1 hsa-mir-181b-2
hsa-mir-194-1 hsa-mir-194-2 hsa-mir-196a-1 hsa-mir-196a-2 hsa-mir-199a-1 hsa-mir-199a-2 hsa-mir-19b-1 hsa-mir-19b-2 hsa-mir-218-1 hsa-mir-218-2 hsa-mir-24-1 hsa-mir-24-2 hsa-mir-26a-1 hsa-mir-26a-2 hsa-mir-29b-1 hsa-mir-29b-2 hsa-mir-30c-1 hsa-mir-30c-2 hsa-mir-3130-1 hsa-mir-3130-2 hsa-mir-3179-1 hsa-mir-3179-2 hsa-mir-3179-3 hsa-mir-320b-1 hsa-mir-320b-2
hsa-mir-320c-1 hsa-mir-320c-2 hsa-mir-320d-1 hsa-mir-320d-2 hsa-mir-329-1 hsa-mir-329-2 hsa-mir-376a-1 hsa-mir-376a-2 hsa-mir-378d-1 hsa-mir-378d-2 hsa-mir-450a-1 hsa-mir-450a-2 hsa-mir-509-1 hsa-mir-509-2 hsa-mir-509-3 hsa-mir-512-1 hsa-mir-512-2 hsa-mir-513a-1 hsa-mir-513a-2 hsa-mir-514a-1 hsa-mir-514a-2 hsa-mir-514a-3 hsa-mir-515-1 hsa-mir-515-2 hsa-mir-516a-1
hsa-mir-516a-2 hsa-mir-516b-1 hsa-mir-516b-2 hsa-mir-518a-1 hsa-mir-518a-2 hsa-mir-519a-1 hsa-mir-519a-2 hsa-mir-521-1 hsa-mir-521-2 hsa-mir-526a-1 hsa-mir-526a-2 hsa-mir-548a-1 hsa-mir-548a-2 hsa-mir-548a-3 hsa-mir-548d-1 hsa-mir-548d-2 hsa-mir-550a-1 hsa-mir-550a-2 hsa-mir-550a-3 hsa-mir-550b-1 hsa-mir-550b-2 hsa-mir-7-1 hsa-mir-7-2 hsa-mir-7-3 hsa-mir-9-1
hsa-mir-9-2 hsa-mir-9-3 hsa-mir-92a-1 hsa-mir-92a-2 hsa-mir-941-1 hsa-mir-941-3 hsa-mir-941-4

microRNA set: Polycystic ovary syndrome
